Heart - Atrial Appendage Male 40-49
Homo sapiens, Enrichr library GTEx Tissues V8 2023

Set type: genes expressed above or below average in a tissue or tissue sample
Resource: https://gtexportal.org/home/

Up-regulated or higher (100):
OR10P1, TBX20, PXDNL, SLC8A1, MTUS2, HTRA3, KLHL31, XIRP1, TNNI3K, FABP3, DHRS7C, RABGAP1L, DOK7, CIB2, EIF1AY, RD3L, TMT1B, PAM, NES, FBXO40, HHATL, ACTC1, SLC4A3, MYBPC3, CYCS,
ALPK2, ITGB1BP2, RILPL1, CORIN, HSPB3, MYH6, TECRL, SYNPO2L, ADAMTSL2, NRTN, MYL4, USP28, TMEM182, UQCRB, FGF23, WNK2, HSPB2, SHD, TBX5, FGF12, RBM20, SBK3, CASQ2, MYLK3, MT1HL1,
LAPTM4B, SCN5A, POPDC2, PCOLCE2, MYOZ2, FBLN2, NDUFAB1, BCO2, ANKRD1, PLA2G5, DAND5, MDH1, NKX2-5, ENG, SMPX, DKK3, ADAMTS7, CCDC141, CYSLTR2, KCNIP2, MYL7, CRIP2, HRC, OTOGL, MYBPHL,
IGSF5, B3GLCT, CYP2J2, FITM2, PRKAG2, GRXCR2, GATA4, SBK2, BMP10, RBPMS2, TNNT2, TRIM55, CHRNE, SLC25A4, NPPB, NEBL, S100A1, MYZAP, RYR2, SLC41A1, NPPA, ASPG, HCN4, NMRK2, PRR32
